microRNA set: Atp8b2
Species: Mus musculus
Database: miEAA, miRTarBase mature

microRNAs (2):
mmu-miR-297a-5p, mmu-miR-30e-5p
